Organism: Homo sapiens
Source: miEAA, miRTarBase mature

microRNAs (3):
- hsa-miR-218-5p
- hsa-let-7e-5p
- hsa-miR-152-3p

microRNA set: HS6ST2
